Structure: nasal septum mesenchyme
Species: Mus musculus
Database: Alliance of Genome Resources curated wild-type expression
Identifier: EMAPA:18443
Parent terms: is a nasal mesenchyme; part of nasal septum
Aspect: anatomical structure

Genes expressed here (39):
- Gli1 (GLI-Kruppel family member GLI1): (TS20, RNA in situ) PMID:31940751
- Col2a1 (collagen, type II, alpha 1): (TS23, RNA in situ) PMID:8405667
- Ptch1 (patched 1): (TS22, RNA in situ) PMID:9858693
- Fap (fibroblast activation protein): (TS23, RNA in situ) PMID:21267068
- Tfap2b (transcription factor AP-2 beta): (TS23, RNA in situ) PMID:29122676
- Klf16 (Kruppel-like transcription factor 16): (TS20, RNA in situ) PMID:11744383; (TS24, RNA in situ) PMID:11744383; 1 more
- Alx3 (aristaless-like homeobox 3): (TS22, RNA in situ) PMID:9676189
- Trps1 (transcriptional repressor GATA binding 1): (TS20, RNA in situ) PMID:14516672
- Nr2f2 (nuclear receptor subfamily 2, group F, member 2): (TS23, RNA in situ) PMID:7626501
- Efna5 (ephrin A5): (TS20, RNA in situ) PMID:10781950
- Ezr (ezrin): (TS20, RNA in situ) PMID:31940751
- Nr2f1 (nuclear receptor subfamily 2, group F, member 1): (TS23, RNA in situ) PMID:7626501
- Fgf10 (fibroblast growth factor 10): (TS23, RNA in situ) PMID:38921483; (TS22, RNA in situ) PMID:27590203
- Fbln2 (fibulin 2): (TS26, RNA in situ) PMID:8850569
- Acvr1 (activin A receptor, type 1): (TS20, RNA in situ) PMID:7577669
- Sox9 (SRY (sex determining region Y)-box 9): (TS20, immunohistochemistry) PMID:39320016; (TS20, RNA in situ) PMID:31940751
- Msn (moesin): (TS20, RNA in situ) PMID:31940751
- Id3 (inhibitor of DNA binding 3): (TS20, RNA in situ) PMID:7547505
- Sned1 (sushi, nidogen and EGF-like domains 1): (TS21, knock-in reporter) PMID:33012048; (TS22, RNA in situ) PMID:15162516
- Dlx5 (distal-less homeobox 5): (TS21, RNA in situ) PMID:9763476
- Hmga2 (high mobility group AT-hook 2): (TS25, immunohistochemistry) PMID:34973532; (TS21, immunohistochemistry) PMID:34973532; 4 more
- Erg (ETS transcription factor): (TS20, immunohistochemistry) PMID:21060730; (TS25, immunohistochemistry) PMID:21060730
- Gpm6a (glycoprotein m6a): (TS23, RNA in situ) PMID:21267068
- Bicc1 (BicC family RNA binding protein 1): (TS20, RNA in situ) PMID:11231089
- Kazald1 (Kazal-type serine peptidase inhibitor domain 1): (TS24, RNA in situ) PMID:15261838
- Reln (reelin): (TS20, RNA in situ) PMID:9337136
- Fgf7 (fibroblast growth factor 7): (TS22, RNA in situ) PMID:27590203; (TS23, RNA in situ) PMID:27590203
- Rdx (radixin): (TS20, RNA in situ) PMID:31940751
- Tgfb3 (transforming growth factor, beta 3): (TS22, RNA in situ) PMID:1707784; (TS23, RNA in situ) PMID:2401212
- Eya4 (EYA transcriptional coactivator and phosphatase 4): (TS20, RNA in situ) PMID:9887327
- Alx1 (ALX homeobox 1): (TS23, RNA in situ) PMID:29122676
- Synpo (synaptopodin): (TS21, RNA in situ) PMID:16139508
- Lrrtm1 (leucine rich repeat transmembrane neuronal 1): (TS23, RNA in situ) PMID:21267068
- Neo1 (neogenin): (TS22, immunohistochemistry) PMID:16552762
- Epha6 (Eph receptor A6): (TS21, RNA in situ) PMID:25073978
- Cnmd (chondromodulin): (TS23, RNA in situ) PMID:21267068; (TS21, RNA in situ) PMID:10213081
- Tgfbi (transforming growth factor, beta induced): (TS22, RNA in situ) PMID:12963107
- Foxf2 (forkhead box F2): (TS20, RNA in situ) PMID:27180663
- Odr4 (odr4 GPCR localization factor homolog): (TS23, RNA in situ) PMID:21267068
